Set: TEN
Species: Homo sapiens
Database: Enrichr library DepMap CRISPR GeneDependency CellLines 2023
Set type: genes whose CRISPR knockout reduces the fitness of a cancer cell line
Resource: https://depmap.org/

Genes (369):
E2F3, NISCH, CHD8, RBM15, DNAJA1, MAN1A2, GPATCH1, KRAS, STEEP1, FLII, IMPDH2, RGS9BP, ARL5C, DAZAP1, BRCA1, KRTAP9-6, TLN1, SFTA2, THRAP3, UQCC3, PLEKHM1, GLUL, MAPKAP1, STXBP3, DPM2,
SLC7A9, PC, TNFAIP3, EHBP1L1, CSK, NPEPPS, CCDC6, CENPX, JUNB, LENG8, OST4, TPRKB, KRTAP5-1, PSMG1, SAMD4A, KATNB1, LCE1B, TXNRD1, PPP1R1B, C18ORF21, ALG8, RELA, NDE1, LENG1, ARHGAP29,
ADAM11, BRCA2, EGFR, BAP1, OR4C46, TSEN34, RHPN2, DPM1, JMJD6, YAP1, ITGA3, DERL2, ORC2, KIF14, VEZF1, CASC3, ZPBP2, CCDC43, HNRNPA1L2, EIF5AL1, KRTAP10-9, KRABD5, MT2A, CPOX, KLHL11,
KLF5, LAGE3, NSMCE4A, ZFC3H1, LUC7L2, TRIP12, DRAP1, FOSL2, PTBP1, ATP23, IDH3A, MIEN1, TEN1, PPP6C, PABIR1, EEFSEC, CEP85, UFM1, NFKBIE, UFC1, STN1, KMT2D, ENDOG, NUPR2, UBE2S,
ZC3H3, GRK2, MRE11, PAK2, STARD3, CEP89, ALG5, RNF168, HSF1, SMARCA4, GOT2, SCAF4, KDM8, PSRC1, SNRNP48, CACNB1, TRIT1, SAMD4B, OR1D5, CWC25, NSMCE2, ARF6, PIK3R4, SETDB1, SPTSSA,
MEIOC, RICTOR, TNPO1, ASH1L, UAP1, KRTAP17-1, CA5A, POLR3D, C1D, SCARF1, SEPSECS, SNRPA, DNAJB12, PCNT, MECOM, RNF31, FAAP24, MSL1, TAFAZZIN, APEX2, TACC3, CBLL1, SRRM2, IST1, CNOT9,
WDR26, RRAGC, SLC38A2, OR1E2, XPR1, ANAPC13, VPS45, PSTK, RSRC2, EIPR1, FBXO11, ADAT3, RSAD1, ARL10, EFR3A, TRAPPC2L, RMI2, FUBP1, FBXO42, WDR88, MYBL2, SEPHS2, VPS54, PARD6B, HUS1,
RAB7A, EMC4, UBE2H, RAB6A, COG4, MKI67, GTSE1, GCN1, NSMCE1, ERCC6L, PRUNE1, SCYL1, EAF1, GOLGA8R, PRPF39, PRR7, CNIH4, VPS29, NFKB2, CD151, NAGLU, CENPP, SPNS1, DPM3, UBR5,
RFC1, KIFC2, BTAF1, RBM10, BMPR1A, CTNNA1, LAMTOR4, NOSIP, GSK3B, EXOC8, CCDC12, FBXW7, UBE2G2, CXCL1, NEUROD2, PNMT, PAX8, PXN, CUL2, OR4A5, XRCC2, DLST, OGA, STAT5A, PDCD5,
FZR1, KLF16, PRRC2A, PPY, TOX4, MNT, KRT33A, CARM1, PTTG1, NASP, SEC62, ANKRD11, PNKP, RBSN, COASY, NCOA4, SPINT1, VCL, CTC1, REV3L, LIN7C, DICER1, USP18, LGALS7B, ERBB2,
TMSB10, DUSP3, PRR3, VMA21, SIRT1, GOLGA8N, RGP1, TSC2, FAF2, DSCC1, CTDNEP1, MCMBP, RIF1, KDM1A, NAMPT, FOXM1, IER3IP1, KAT2A, NAA38, PRAMEF18, CHKA, VPS4B, MZT2A, PDCL3, DDN,
RHOA, WNK4, KPNA4, TIPRL, TEAD1, MIX23, TFPT, CEPT1, MARK2, SINHCAF, ANKRD52, ATP5PO, TRNAU1AP, ZZZ3, COIL, TGIF1, TRAF2, MGAT1, CEBPB, EIF2AK4, MXRA7, EPOP, CTBP2, MAEA, LASP1,
JAG1, PHC1, UFL1, KRTAP5-3, CYLD, VPS4A, STRIP1, LRRC37A2, EXOC2, KHDC4, WAC, CADM4, BARD1, OTUD5, PPP6R3, POT1, LIG1, RASGRP2, DAXX, ICE2, NUP58, ZNF217, SCNM1, UBA5, PRDM10,
DLGAP5, CRK, PDCD6IP, ADSS2, SPATA31A7, SOWAHC, TAF1D, INTS14, RCOR1, ARID2, BRPF1, PTK2, NUP35, NSRP1, PNISR, PDS5A, ZC3H13, STARD7, MEMO1, NR2C2AP, ANAPC7, ARHGEF7, DOLPP1, PIK3CA, UBA6,
INTS10, NME2, GP1BB, OR8A1, DIDO1, FERMT2, FBXO47, TGFBRAP1, LARP1, WWTR1, AQP7, RPP25L, CCNE1, SPINT2, NXT1, C2orf68, PCGF2, NIPBL, VPS8
